Organism: Homo sapiens
Source: Human Phenotype Ontology gene annotations (part 1 of 2)

Genes with this phenotype in their diseases (346):
- ABL1: congenital heart defects and skeletal malformations syndrome (OMIM:617602, 4/6)
- ACTA1: Typical nemaline myopathy (ORPHA:171436, occasional); Congenital fiber-type disproportion myopathy (ORPHA:2020, occasional)
- ACTB: Becker Nevus Syndrome (OMIM:604919); Becker nevus syndrome (ORPHA:64755, frequent)
- ADAMTSL2: geleophysic dysplasia 1 (OMIM:231050)
- ADGRG1: Bilateral perisylvian polymicrogyria (ORPHA:98889, occasional)
- ADNP: ADNP-related multiple congenital anomalies - intellectual disability - autism spectrum disorder (OMIM:615873, 1/10)
- AEBP1: Classical-like Ehlers-Danlos syndrome type 2 (ORPHA:536532, occasional)
- AHDC1: AHDC1-related intellectual disability - obstructive sleep apnea - mild dysmorphism syndrome (OMIM:615829, 2/3)
- ALDH18A1: ALDH18A1-related de Barsy syndrome (OMIM:219150)
- ALDH3A2: Sjögren-Larsson syndrome (ORPHA:816, very rare)
- ALPK3: cardiomyopathy, familial hypertrophic 27 (OMIM:618052, 1/1)
- AMER1: osteopathia striata with cranial sclerosis (OMIM:300373)
- ANAPC7: Ferguson-Bonni neurodevelopmental syndrome (OMIM:619699, 7/11)
- AP1G1: Usmani-Riazuddin syndrome, autosomal recessive (OMIM:619548, 1/3)
- APC2 (APC regulator of Wnt signaling pathway 2): Sotos syndrome (ORPHA:821, very rare)
- ARID2: Coffin-Siris syndrome 6 (OMIM:617808, 1/3)
- ASPH: facial dysmorphism-lens dislocation-anterior segment abnormalities-spontaneous filtering blebs syndrome (OMIM:601552, 1/11)
- ASXL1: Bohring-Opitz syndrome (ORPHA:97297, occasional)
- ATG7: spinocerebellar ataxia, autosomal recessive 31 (OMIM:619422, 2/10)
- ATP2B1: intellectual developmental disorder, autosomal dominant 66 (OMIM:619910, 1/12)
- ATP6V0A2: Wrinkly skin syndrome (ORPHA:2834, very frequent); wrinkly skin syndrome (OMIM:278250)
- ATP7A: occipital horn syndrome (OMIM:304150); Menkes disease (ORPHA:565, very frequent); Occipital horn syndrome (ORPHA:198, frequent)
- ATXN7L3 (ataxin 7 like 3): Harel-Tora neurodevelopmental syndrome (OMIM:621377, 1/1)
- B3GALT6: B3GALT6-related spondylodysplastic Ehlers-Danlos syndrome (ORPHA:536467, occasional); Ehlers-Danlos syndrome, spondylodysplastic type, 2 (OMIM:615349, occasional)
- B3GLCT: Peters plus syndrome (OMIM:261540)
- BAZ1B: Williams syndrome (ORPHA:904, occasional)
- BCL11A: 2p15p16.1 microdeletion syndrome (ORPHA:261349, occasional)
- BCOR: microphthalmia, syndromic 1 (OMIM:309800, 4/4)
- BCORL1: Shukla-Vernon syndrome (OMIM:301029, 1/5)
- BICD2: autosomal dominant childhood-onset proximal spinal muscular atrophy with contractures (OMIM:615290, 1/18)
- BICRA: Coffin-Siris syndrome 12 (OMIM:619325, 2/12)
- BMP2: short stature, facial dysmorphism, and skeletal anomalies with or without cardiac anomalies 1 (OMIM:617877)
- BNIP1: spondyloepiphyseal dysplasia, Holling type (OMIM:621345, 1/1)
- BRAF: Noonan syndrome with multiple lentigines (ORPHA:500, frequent); Noonan syndrome 7 (OMIM:613706, 2/5); Noonan syndrome (ORPHA:648, very frequent); 2 more
- BRD4 (bromodomain containing 4): Cornelia de Lange syndrome (ORPHA:199, occasional)
- BUD23: Williams syndrome (ORPHA:904, occasional)
- CA2: Osteopetrosis with renal tubular acidosis (ORPHA:2785, occasional)
- CBL: Noonan syndrome (ORPHA:648, very frequent); CBL-related disorder (OMIM:613563, 1/3)
- CBS: Homocystinuria due to cystathionine beta-synthase deficiency (ORPHA:394, frequent); classic homocystinuria (OMIM:236200)
- CCBE1: Hennekam lymphangiectasia-lymphedema syndrome 1 (OMIM:235510)
- CCDC47: trichohepatoneurodevelopmental syndrome (OMIM:618268, very rare)
- CD96: C syndrome (ORPHA:1308, frequent)
- CDC42BPB: Chilton-Okur-Chung neurodevelopmental syndrome (OMIM:619841, 2/14)
- CDH11: Elsahy-Waters syndrome (OMIM:211380); Branchioskeletogenital syndrome (ORPHA:1299, very frequent)
- CFL2 (cofilin 2): Typical nemaline myopathy (ORPHA:171436, occasional)
- CHRM3 (cholinergic receptor muscarinic 3): Prune belly syndrome (ORPHA:2970, occasional); prune belly syndrome (OMIM:100100)
- CHRNG (cholinergic receptor nicotinic gamma subunit): Autosomal recessive multiple pterygium syndrome (ORPHA:2990, very frequent)
- CHST11: osteochondrodysplasia, brachydactyly, and overlapping malformed digits (OMIM:618167, 2/10)
- CHST14: Ehlers-Danlos syndrome, musculocontractural type 1 (OMIM:601776, 4/6)
- CILK1: Cranioectodermal dysplasia 6 (OMIM:621337, 2/2)
- CIROZ: visceral heterotaxy 14 (OMIM:621080, 2/2)
- CLIP2: Williams syndrome (ORPHA:904, occasional)
- COG4: microcephalic osteodysplastic dysplasia, Saul-Wilson type (OMIM:618150)
- COL11A2: Autosomal dominant otospondylomegaepiphyseal dysplasia (ORPHA:166100, occasional)
- COL12A1: Myopathic Ehlers-Danlos syndrome (ORPHA:536516, occasional)
- COL1A2: Ehlers-Danlos syndrome, cardiac valvular type (OMIM:225320); Cardiac-valvular Ehlers-Danlos syndrome (ORPHA:230851, frequent)
- COL2A1: Kniest dysplasia (OMIM:156550, 1/1); Autosomal dominant otospondylomegaepiphyseal dysplasia (ORPHA:166100, occasional); Stickler syndrome type 1 (OMIM:108300)
- COL3A1: autosomal dominant Ehlers-Danlos syndrome, vascular type (OMIM:130050, 1/4)
- COL5A1 (collagen type V alpha 1 chain): Multifocal Fibromuscular Dysplasia (OMIM:619329, 2/6); Ehlers-Danlos syndrome, classic type, 1 (OMIM:130000, 2/10)
- CREBBP: Rubinstein-Taybi syndrome due to CREBBP mutations (OMIM:180849)
- CRELD1: Jeffries-Lakhani neurodevelopmental syndrome (OMIM:620771, 1/18)
- CRTAP: osteogenesis imperfecta type 7 (OMIM:610682)
- CSGALNACT1: skeletal dysplasia, mild, with joint laxity and advanced bone age (OMIM:618870, 1/2)
- CUL7: 3M syndrome 1 (OMIM:273750)
- CUX1: global developmental delay with or without impaired intellectual development (OMIM:618330, 1/9)
- DDR2: spondyloepimetaphyseal dysplasia-short limb-abnormal calcification syndrome (OMIM:271665, 6/22)
- DHODH: postaxial acrofacial dysostosis (OMIM:263750)
- DICER1: global developmental delay - lung cysts - overgrowth - Wilms tumor syndrome (OMIM:618272, 1/2)
- DLK1: Kagami-Ogata syndrome due to maternal 14q32.2 microdeletion (ORPHA:254528, occasional); Kagami-Ogata syndrome due to paternal uniparental disomy of chromosome 14 (ORPHA:96334, frequent)
- DNAJC30: Williams syndrome (ORPHA:904, occasional)
- DNMT3B: Facioscapulohumeral dystrophy (ORPHA:269, frequent)
- DPF2: Coffin-Siris syndrome 7 (OMIM:618027, 2/8)
- DUX4: Facioscapulohumeral dystrophy (ORPHA:269, frequent)
- DUX4L1: Facioscapulohumeral dystrophy (ORPHA:269, frequent)
- DVL1: autosomal dominant Robinow syndrome 1 (OMIM:180700); Autosomal dominant Robinow syndrome (ORPHA:3107, frequent)
- DVL3: Autosomal dominant Robinow syndrome (ORPHA:3107, frequent)
- DYRK1A: Intellectual disability syndrome due to a DYRK1A point mutation (ORPHA:464311, occasional); DYRK1A-related intellectual disability syndrome due to 21q22.13q22.2 microdeletion (ORPHA:268261, occasional); DYRK1A-related intellectual disability syndrome (OMIM:614104, 2/4)
- EBF3: Distal deletion 10q syndrome (ORPHA:96148, very rare)
- EEFSEC (eukaryotic elongation factor, selenocysteine-tRNA specific): neurodevelopmental disorder with progressive spasticity and brain abnormalities (OMIM:621102, 1/1)
- EFEMP1: cutis laxa, autosomal recessive, type 1d (OMIM:620780, 3/4)
- EFEMP2: cutis laxa, autosomal recessive, type 1B (OMIM:614437, 1/1)
- EFNB1: Craniofrontonasal dysplasia (ORPHA:1520, occasional); craniofrontonasal syndrome (OMIM:304110)
- EHMT1: Kleefstra syndrome 1 (OMIM:610253, 8/125)
- EIF4H: Williams syndrome (ORPHA:904, occasional)
- ELN: Williams syndrome (ORPHA:904, occasional); Williams-Beuren syndrome (OMIM:194050, occasional)
- EMD: Emery-Dreifuss muscular dystrophy 1, X-linked (OMIM:310300); X-linked Emery-Dreifuss muscular dystrophy (ORPHA:98863, very frequent)
- EP300: Rubinstein-Taybi syndrome due to CREBBP mutations (OMIM:180849)
- EPG5: neurodevelopmental disorder with parkinsonism or other movement abnormalities (OMIM:621506, 1/5)
- ERF: Chitayat syndrome (OMIM:617180, 4/6)
- ERI1: spondyloepimetaphyseal dysplasia, Guo-Campeau type (OMIM:620663, 1/2)
- ESAM: neurodevelopmental disorder with intracranial hemorrhage, seizures, and spasticity (OMIM:620371, 2/2)
- EXTL3: immunoskeletal dysplasia with neurodevelopmental abnormalities (OMIM:617425, 3/12)
- FAM20C (FAM20C golgi associated secretory pathway kinase): lethal osteosclerotic bone dysplasia (OMIM:259775, occasional)
- FARSB: Rajab interstitial lung disease with brain calcifications 1 (OMIM:613658, 2/5)
- FBLN5: cutis laxa, autosomal recessive, type 1A (OMIM:219100)
- FBN1: progeroid and marfanoid aspect-lipodystrophy syndrome (OMIM:616914); Shprintzen-Goldberg syndrome (ORPHA:2462, frequent); ectopia lentis 1, isolated, autosomal dominant (OMIM:129600, 3/37); 1 more
- FBN2: congenital contractural arachnodactyly (OMIM:121050, 2/14)
- FDXR: multiple mitochondrial dysfunctions syndrome 9B (OMIM:620887, 1/1)
- FGD1: Aarskog-Scott syndrome (ORPHA:915, occasional); Aarskog-Scott syndrome, X-linked (OMIM:305400)
- FGFR1: osteoglophonic dysplasia (OMIM:166250, 1/5)
- FGFR3: camptodactyly-tall stature-scoliosis-hearing loss syndrome (OMIM:610474)
- FHL1 (four and a half LIM domains 1): X-linked Emery-Dreifuss muscular dystrophy (ORPHA:98863, very frequent)
- FILIP1: neuromuscular disorder, congenital, with dysmorphic facies (OMIM:620775, 1/1)
- FKBP6 (FKBP prolyl isomerase family member 6 (inactive)): Williams syndrome (ORPHA:904, occasional)
- FKTN: Congenital muscular dystrophy, Fukuyama type (ORPHA:272, frequent); autosomal recessive limb-girdle muscular dystrophy type 2M (OMIM:611588)
- FLNA: otopalatodigital syndrome type 2 (OMIM:304120); FLNA-related X-linked myxomatous valvular dysplasia (ORPHA:555877, very rare); Melnick-Needles syndrome (OMIM:309350, 1/1); 1 more
- FLNB: Larsen syndrome (OMIM:150250)
- FMR1: fragile X syndrome (OMIM:300624)
- FRG1: Facioscapulohumeral dystrophy (ORPHA:269, frequent)
- FZD2: Autosomal dominant Robinow syndrome (ORPHA:3107, frequent)
- GBA1: Gaucher disease-ophthalmoplegia-cardiovascular calcification syndrome (ORPHA:2072, very rare)
- GDF11: vertebral hypersegmentation and orofacial anomalies (OMIM:619122, 1/6)
- GINS3: Meier-Gorlin syndrome 9 (OMIM:621512, 1/1)
- GJA5: chromosome 1q21.1 deletion syndrome (OMIM:612474, 1/21)
- GJA8: chromosome 1q21.1 deletion syndrome (OMIM:612474, 1/21)
- GNB1: Global developmental delay-neuro-ophthalmological abnormalities-seizures-intellectual disability syndrome (ORPHA:488613, very rare); intellectual developmental disorder, autosomal dominant 42 (OMIM:616973, 1/13)
- GNPNAT1: rhizomelic dysplasia, Ain-Naz type (OMIM:619598, 1/1)
- GNPTAB: mucolipidosis type II (OMIM:252500, 1/7)
- GPC3: Simpson-Golabi-Behmel syndrome (ORPHA:373, frequent); Simpson-Golabi-Behmel syndrome type 1 (OMIM:312870)
- GPC4: Simpson-Golabi-Behmel syndrome (ORPHA:373, frequent)
- GTF2I: Williams syndrome (ORPHA:904, occasional)
- GTF2IRD1: Williams syndrome (ORPHA:904, occasional)
- GTF2IRD2: Williams syndrome (ORPHA:904, occasional)
- GTPBP2: Jaberi-Elahi syndrome (OMIM:617988, 1/11)
- GUSB: mucopolysaccharidosis type 7 (OMIM:253220, 1/1)
- HACD1: Congenital fiber-type disproportion myopathy (ORPHA:2020, occasional)
- HDAC8: Cornelia de Lange syndrome (ORPHA:199, occasional)
- HES7: spondylocostal dysostosis 4, autosomal recessive (OMIM:613686, 1/2)
- HNRNPK: Au-Kline syndrome (OMIM:616580, 1/2)
- HPGD: hypertrophic osteoarthropathy, primary, autosomal recessive, 1 (OMIM:259100)
- HS2ST1: neurofacioskeletal syndrome with or without renal agenesis (OMIM:619194, 1/4)
- HSD17B4: d-bifunctional protein deficiency (OMIM:261515, 1/2)
- HSPG2 (heparan sulfate proteoglycan 2): Schwartz-Jampel syndrome (ORPHA:800, occasional)
- HUWE1: intellectual developmental disorder, X-linked, syndromic, Turner type (OMIM:309590)
- HYAL2: Muggenthaler-Chowdhury-Chioza syndrome (OMIM:621063, 5/14)
- IFT122: Cranioectodermal dysplasia (ORPHA:1515, frequent); cranioectodermal dysplasia 1 (OMIM:218330)
- IFT140 (intraflagellar transport 140): Cranioectodermal dysplasia 5 (OMIM:621180, 2/3)
- IFT43: Cranioectodermal dysplasia (ORPHA:1515, frequent)
- IFT52 (intraflagellar transport 52): Cranioectodermal dysplasia (ORPHA:1515, frequent)
- IGBP1 (immunoglobulin binding protein 1): Corpus callosum agenesis-intellectual disability-coloboma-micrognathia syndrome (ORPHA:52055, very frequent); corpus callosum, agenesis of, with impaired intellectual development, ocular coloboma, and micrognathia (OMIM:300472, 2/2)
- IGF1R: Growth delay due to insulin-like growth factor I resistance (ORPHA:73273, frequent); growth delay due to insulin-like growth factor I resistance (OMIM:270450, 1/4)
- IHH: Acrocapitofemoral dysplasia (ORPHA:63446, occasional); acrocapitofemoral dysplasia (OMIM:607778, 1/6)
- INPPL1: Opsismodysplasia (ORPHA:2746, occasional)
- INTS1: neurodevelopmental disorder with cataracts, poor growth, and dysmorphic facies (OMIM:618571, 2/5)
- IPO8: VISS syndrome (OMIM:619472, 11/28); Loeys-Dietz syndrome (ORPHA:60030, occasional)
- IRX5: craniofacial dysplasia - osteopenia syndrome (OMIM:611174, 1/3)
- ITCH: syndromic multisystem autoimmune disease due to ITCH deficiency (OMIM:613385, 1/1)
- ITGA7: Congenital fiber-type disproportion myopathy (ORPHA:2020, occasional)
- KANSL1: Koolen-de Vries syndrome (OMIM:610443, 5/22)
- KAT6A: autosomal dominant intellectual disability-craniofacial anomalies-cardiac defects syndrome (OMIM:616268, 1/5)
- KDELR2: osteogenesis imperfecta, type 21 (OMIM:619131, 2/6)
- KDM2B: neurodevelopmental disorder with congenital cardiac defects and variable renal and ocular abnormalities (OMIM:621474, 1/1)
- KDM5A: El Hayek-Chahrour neurodevelopmental disorder (OMIM:620820, 1/9)
- KDM5C: intellectual developmental disorder, X-linked, syndromic, Claes-Jensen type (OMIM:300534, 2/2)
- KDM6B: neurodevelopmental disorder with coarse facies and mild distal skeletal abnormalities (OMIM:618505, 2/57)
- KIF7: Multiple epiphyseal dysplasia-macrocephaly-facial dysmorphism syndrome (ORPHA:166024, very frequent); Macrocephaly with Multiple Epiphyseal Dysplasia and Distinctive Facies (OMIM:607131, 5/5)
- KLHL20: neurodevelopmental disorder with early-onset seizures, facial dysmorphism, and behavioral abnormalities (OMIM:621390, 3/11)
- KLHL41: Typical nemaline myopathy (ORPHA:171436, occasional)
- KMT2A: Wiedemann-Steiner syndrome (ORPHA:319182, occasional)
- KRAS: Noonan syndrome (ORPHA:648, very frequent); cardiofaciocutaneous syndrome 1 (OMIM:115150, 3/3); Cardiofaciocutaneous syndrome (ORPHA:1340, frequent); 1 more
- LEF1 (lymphoid enhancer binding factor 1): Ectodermal dysplasia 17 with or without limb malformations (OMIM:621224, 2/12)
- LIMK1: Williams syndrome (ORPHA:904, occasional)
- LMBRD2: developmental delay with variable neurologic and brain abnormalities (OMIM:619694, 1/10)
- LMNA: Autosomal recessive Emery-Dreifuss muscular dystrophy (ORPHA:98855, very frequent); Autosomal dominant Emery-Dreifuss muscular dystrophy (ORPHA:98853, very frequent)
- LMOD3: Typical nemaline myopathy (ORPHA:171436, occasional)
- LMX1B: Nail-patella syndrome (ORPHA:2614, occasional); nail-patella syndrome (OMIM:161200)
- LOX: aortic aneurysm, familial thoracic 10 (OMIM:617168, 1/10)
- LRP4: Cenani-Lenz syndactyly syndrome (OMIM:212780, 1/12)
- LTBP1: cutis laxa, autosomal recessive, type 2E (OMIM:619451, 1/8)
- LTBP2: microspherophakia and/or megalocornea, with ectopia lentis and with or without secondary glaucoma (OMIM:251750, occasional)
- LZTR1: Noonan syndrome 10 (OMIM:616564, 1/7); Noonan syndrome (ORPHA:648, very frequent); Noonan syndrome 2 (OMIM:605275, 8/27)
- MAF: Ayme-Gripp syndrome (OMIM:601088, 3/15)
- MAN2B1: Alpha-mannosidosis, infantile form (ORPHA:309282, occasional)
- MAP2K1: cardiofaciocutaneous syndrome 3 (OMIM:615279, 3/3); cardiofaciocutaneous syndrome 1 (OMIM:115150, 3/3); Cardiofaciocutaneous syndrome (ORPHA:1340, frequent)
- MAP2K2: cardiofaciocutaneous syndrome 4 (OMIM:615280, 1/9); cardiofaciocutaneous syndrome 1 (OMIM:115150, 3/3); Cardiofaciocutaneous syndrome (ORPHA:1340, frequent)
- MAP3K20: Congenital fiber-type disproportion myopathy (ORPHA:2020, occasional)
- MAP3K7: frontometaphyseal dysplasia 2 (OMIM:617137, very rare)
- MAPRE2: skin creases, congenital symmetric circumferential, 2 (OMIM:616734, occasional)
- MATN3: Spondyloepimetaphyseal dysplasia, matrilin-3 type (ORPHA:156728, occasional); spondyloepimetaphyseal dysplasia, matrilin-3 type (OMIM:608728, 1/5)
- MAU2: Cornelia de Lange syndrome 7 (OMIM:621570, 1/1); Cornelia de Lange syndrome (ORPHA:199, occasional)
- MBTPS2: osteogenesis imperfecta, type 19 (OMIM:301014, 1/8)
- MECP2 (methyl-CpG binding protein 2): Proximal Xq28 duplication syndrome (ORPHA:1762, frequent)

Phenotype: Pectus excavatum
A defect of the chest wall characterized by a depression of the sternum, giving the chest ("pectus") a caved-in ("excavatum") appearance.
Identifier: HP:0000767
Synonyms: Funnel chest
Parent terms: is a Abnormal sternum morphology
Child terms with annotated genes: Pectus excavatum of inferior sternum (6)
